Organism: Macaca mulatta
Source: Gene Ontology annotations
Aspect: biological process
Evidence codes: IEA electronic annotation

Genes annotated directly (1):
- CPLX1 (complexin 1): involved in, IEA

GO term: regulation of exocytic insertion of neurotransmitter receptor to postsynaptic membrane
Any process that modulates the frequency, rate or extent of exocytic fusion of neurotransmitter receptor containing vesicles into the postsynaptic membrane.
Identifier: GO:0099145
Parent terms: is a regulation of exocytosis; is a regulation of protein transport; is a regulation of biological quality; is a regulation of receptor localization to synapse; is a regulation of protein localization to cell periphery; is a regulation of protein localization to membrane
Regulates: regulates exocytic insertion of neurotransmitter receptor to postsynaptic membrane
